Renal Ischemia
Mus musculus, Rat Genome Database disease ontology annotations

A hypoperfusion of the blood through the kidney caused by a pathologic constriction or obstruction of its blood vessels, or an absence of blood circulation.

Identifier: DOID:9005465
Synonyms: kidney ischemia
Parent terms: is a ischemia; is a kidney disease
Evidence codes: IEP expression pattern; ISO sequence orthology

Genes annotated directly (3):
- Apaf1 (apoptotic peptidase activating factor 1): treatment, ISO PMID:25330150
- Lcn2 (lipocalin 2): IEP PMID:27800610
- Xdh (xanthine dehydrogenase): ISO PMID:2253787
